Set: capg
Species: Homo sapiens
Database: Harmonizome dataset GeneRIF Biological Term Annotations
Description: capping protein (actin filament), gelsolin-like. This gene encodes a member of the gelsolin/villin family of actin-regulatory proteins. The encoded protein reversibly blocks the barbed ends of F-actin filaments in a Ca2+ and phosphoinositide-regulated manner, but does not sever preformed actin filaments. By capping the barbed ends of actin filaments, the encoded protein contributes to the control of actin-based motility in non-muscle cells. Alternatively spliced transcript variants have been observed for this gene. [provided by RefSeq, Jan 2012] (NCBI Entrez Gene Database, 822)
Set type: biological term
Association: gene-biological term associations from literature-supported statements describing functions of genes
Measurement: association by literature curation

Genes (16):
- PRAME (PRAME nuclear receptor transcriptional regulator)
- NCAPG (non-SMC condensin I complex subunit G)
- PDLIM4 (PDZ and LIM domain 4)
- HIF1A (hypoxia inducible factor 1 subunit alpha)
- CAPG (capping actin protein, gelsolin like)
- S100A4 (S100 calcium binding protein A4)
- HSF2 (heat shock transcription factor 2)
- NKX2-2 (NK2 homeobox 2)
- NUTF2 (nuclear transport factor 2)
- FST (follistatin)
- CLU (clusterin)
- ABCB1 (ATP binding cassette subfamily B member 1)
- ITGB3 (integrin subunit beta 3)
- HSPA1A (heat shock protein family A (Hsp70) member 1A)
- RAN (RAN, member RAS oncogene family)
- GSN (gelsolin)
